Organism: Canis lupus familiaris
Source: Gene Ontology annotations
Aspect: molecular function
Evidence codes: IEA electronic annotation

Genes annotated directly (1):
- CALCR: enables, IEA

Further genes annotated to more specific terms (2):
CALCRL, RAMP1

GO term: calcitonin family receptor activity
Combining with any member of the calcitonin family (e.g. adrenomedullin, adrenomedullin 2 (intermedin), amylin, calcitonin and calcitonin gene-related peptides (CGRPs)) to initiate a change in cell activity.
Identifier: GO:0097642
Parent terms: is a G protein-coupled peptide receptor activity
Child terms with annotated genes: adrenomedullin receptor activity (1); calcitonin gene-related peptide receptor activity (3); calcitonin receptor activity (2); amylin receptor activity (2)
